Organism: Homo sapiens
Source: miEAA, GO Annotations indirect mature

microRNAs (420):
hsa-let-7a-2-3p, hsa-let-7a-5p, hsa-let-7b-5p, hsa-let-7c-5p, hsa-let-7d-5p, hsa-let-7e-5p, hsa-let-7f-5p, hsa-let-7g-3p, hsa-let-7g-5p, hsa-let-7i-5p, hsa-miR-100-3p, hsa-miR-100-5p, hsa-miR-10b-3p, hsa-miR-1178-3p, hsa-miR-1193, hsa-miR-1197, hsa-miR-1207-3p, hsa-miR-122-5p, hsa-miR-1226-3p, hsa-miR-1227-3p, hsa-miR-1228-3p, hsa-miR-124-3p, hsa-miR-1245b-3p, hsa-miR-1247-3p, hsa-miR-1253,
hsa-miR-125b-1-3p, hsa-miR-125b-2-3p, hsa-miR-125b-5p, hsa-miR-1262, hsa-miR-1271-5p, hsa-miR-1275, hsa-miR-1277-5p, hsa-miR-1289, hsa-miR-129-5p, hsa-miR-1290, hsa-miR-1292-3p, hsa-miR-1294, hsa-miR-1297, hsa-miR-1304-3p, hsa-miR-1306-5p, hsa-miR-1307-3p, hsa-miR-133a-3p, hsa-miR-133b, hsa-miR-138-5p, hsa-miR-139-5p, hsa-miR-140-5p, hsa-miR-141-3p, hsa-miR-143-3p, hsa-miR-143-5p, hsa-miR-145-5p,
hsa-miR-1468-3p, hsa-miR-146a-5p, hsa-miR-149-5p, hsa-miR-150-3p, hsa-miR-152-3p, hsa-miR-1587, hsa-miR-15b-3p, hsa-miR-16-5p, hsa-miR-181a-2-3p, hsa-miR-181b-5p, hsa-miR-182-5p, hsa-miR-1827, hsa-miR-183-5p, hsa-miR-185-5p, hsa-miR-190a-3p, hsa-miR-1910-3p, hsa-miR-192-5p, hsa-miR-194-5p, hsa-miR-196a-5p, hsa-miR-1976, hsa-miR-202-3p, hsa-miR-203a-3p, hsa-miR-206, hsa-miR-21-5p, hsa-miR-214-5p,
hsa-miR-215-5p, hsa-miR-216b-5p, hsa-miR-217-5p, hsa-miR-218-5p, hsa-miR-221-3p, hsa-miR-223-3p, hsa-miR-223-5p, hsa-miR-224-3p, hsa-miR-224-5p, hsa-miR-2276-3p, hsa-miR-2392, hsa-miR-2467-3p, hsa-miR-2682-5p, hsa-miR-26a-1-3p, hsa-miR-26a-2-3p, hsa-miR-26a-5p, hsa-miR-26b-5p, hsa-miR-302a-3p, hsa-miR-302b-3p, hsa-miR-302c-3p, hsa-miR-302d-3p, hsa-miR-302e, hsa-miR-3065-5p, hsa-miR-30a-5p, hsa-miR-3120-5p,
hsa-miR-3124-3p, hsa-miR-3125, hsa-miR-3135b, hsa-miR-3148, hsa-miR-3150b-3p, hsa-miR-3160-3p, hsa-miR-3163, hsa-miR-3165, hsa-miR-3175, hsa-miR-3179, hsa-miR-3180-5p, hsa-miR-3185, hsa-miR-3191-5p, hsa-miR-3198, hsa-miR-3200-5p, hsa-miR-3202, hsa-miR-320a-3p, hsa-miR-329-3p, hsa-miR-335-5p, hsa-miR-33a-3p, hsa-miR-340-5p, hsa-miR-342-3p, hsa-miR-34a-3p, hsa-miR-34a-5p, hsa-miR-34b-5p,
hsa-miR-3609, hsa-miR-3612, hsa-miR-3613-3p, hsa-miR-3617-3p, hsa-miR-362-3p, hsa-miR-3620-5p, hsa-miR-3622a-3p, hsa-miR-3622b-3p, hsa-miR-3622b-5p, hsa-miR-363-5p, hsa-miR-3646, hsa-miR-3652, hsa-miR-3662, hsa-miR-3664-5p, hsa-miR-372-3p, hsa-miR-373-3p, hsa-miR-375-3p, hsa-miR-376a-3p, hsa-miR-376c-3p, hsa-miR-377-3p, hsa-miR-378a-3p, hsa-miR-378a-5p, hsa-miR-383-3p, hsa-miR-383-5p, hsa-miR-3915,
hsa-miR-3916, hsa-miR-3919, hsa-miR-3927-3p, hsa-miR-3928-3p, hsa-miR-3935, hsa-miR-3941, hsa-miR-4252, hsa-miR-4253, hsa-miR-4257, hsa-miR-4260, hsa-miR-4264, hsa-miR-4266, hsa-miR-4279, hsa-miR-4284, hsa-miR-4294, hsa-miR-4299, hsa-miR-4307, hsa-miR-4309, hsa-miR-4310, hsa-miR-4327, hsa-miR-4423-3p, hsa-miR-4423-5p, hsa-miR-4430, hsa-miR-4433a-5p, hsa-miR-4433b-5p,
hsa-miR-4434, hsa-miR-4436b-3p, hsa-miR-4443, hsa-miR-4455, hsa-miR-4456, hsa-miR-4458, hsa-miR-4465, hsa-miR-4476, hsa-miR-448, hsa-miR-4487, hsa-miR-4492, hsa-miR-4498, hsa-miR-449c-5p, hsa-miR-4500, hsa-miR-4508, hsa-miR-450a-2-3p, hsa-miR-4511, hsa-miR-4516, hsa-miR-4522, hsa-miR-4524b-3p, hsa-miR-4525, hsa-miR-4531, hsa-miR-4535, hsa-miR-4539, hsa-miR-4632-5p,
hsa-miR-4638-5p, hsa-miR-4639-3p, hsa-miR-4641, hsa-miR-4643, hsa-miR-4655-5p, hsa-miR-4656, hsa-miR-4659a-5p, hsa-miR-4659b-5p, hsa-miR-466, hsa-miR-4662a-5p, hsa-miR-4665-5p, hsa-miR-4667-5p, hsa-miR-4668-5p, hsa-miR-4670-3p, hsa-miR-4675, hsa-miR-4676-5p, hsa-miR-4688, hsa-miR-4695-3p, hsa-miR-4695-5p, hsa-miR-4700-5p, hsa-miR-4701-3p, hsa-miR-4701-5p, hsa-miR-4710, hsa-miR-4716-5p, hsa-miR-4722-3p,
hsa-miR-4723-5p, hsa-miR-4727-5p, hsa-miR-4731-5p, hsa-miR-4735-5p, hsa-miR-4741, hsa-miR-4755-3p, hsa-miR-4772-3p, hsa-miR-4775, hsa-miR-4776-3p, hsa-miR-4779, hsa-miR-4781-3p, hsa-miR-4784, hsa-miR-4789-3p, hsa-miR-4789-5p, hsa-miR-4793-3p, hsa-miR-4800-5p, hsa-miR-483-5p, hsa-miR-484, hsa-miR-486-5p, hsa-miR-488-5p, hsa-miR-492, hsa-miR-494-3p, hsa-miR-497-5p, hsa-miR-5001-3p, hsa-miR-5001-5p,
hsa-miR-5003-5p, hsa-miR-5010-5p, hsa-miR-5011-5p, hsa-miR-502-5p, hsa-miR-503-5p, hsa-miR-504-3p, hsa-miR-508-5p, hsa-miR-5090, hsa-miR-511-3p, hsa-miR-513a-5p, hsa-miR-518c-5p, hsa-miR-520a-3p, hsa-miR-520a-5p, hsa-miR-520b-3p, hsa-miR-520c-3p, hsa-miR-520d-3p, hsa-miR-520e-3p, hsa-miR-522-3p, hsa-miR-525-5p, hsa-miR-539-5p, hsa-miR-544a, hsa-miR-548ac, hsa-miR-548ah-5p, hsa-miR-548as-3p, hsa-miR-548at-5p,
hsa-miR-548az-5p, hsa-miR-548bb-3p, hsa-miR-548c-3p, hsa-miR-548d-3p, hsa-miR-548h-3p, hsa-miR-548n, hsa-miR-548q, hsa-miR-548t-5p, hsa-miR-548u, hsa-miR-548z, hsa-miR-551b-5p, hsa-miR-552-3p, hsa-miR-5572, hsa-miR-558, hsa-miR-5586-3p, hsa-miR-5587-5p, hsa-miR-5590-5p, hsa-miR-5681a, hsa-miR-5693, hsa-miR-5698, hsa-miR-570-3p, hsa-miR-5703, hsa-miR-575, hsa-miR-577, hsa-miR-578,
hsa-miR-583, hsa-miR-588, hsa-miR-590-3p, hsa-miR-592, hsa-miR-597-5p, hsa-miR-603, hsa-miR-605-3p, hsa-miR-6084, hsa-miR-609, hsa-miR-6124, hsa-miR-615-3p, hsa-miR-622, hsa-miR-625-5p, hsa-miR-627-3p, hsa-miR-629-3p, hsa-miR-630, hsa-miR-635, hsa-miR-640, hsa-miR-6499-3p, hsa-miR-650, hsa-miR-6501-5p, hsa-miR-6509-3p, hsa-miR-6510-3p, hsa-miR-6511a-5p, hsa-miR-6512-3p,
hsa-miR-6513-3p, hsa-miR-6515-5p, hsa-miR-659-5p, hsa-miR-661, hsa-miR-6720-5p, hsa-miR-6727-3p, hsa-miR-6727-5p, hsa-miR-6728-3p, hsa-miR-6731-5p, hsa-miR-6735-5p, hsa-miR-6736-5p, hsa-miR-6738-3p, hsa-miR-6740-5p, hsa-miR-6741-3p, hsa-miR-6742-3p, hsa-miR-6743-5p, hsa-miR-6745, hsa-miR-6747-3p, hsa-miR-675-3p, hsa-miR-6751-5p, hsa-miR-6762-3p, hsa-miR-6764-3p, hsa-miR-6770-5p, hsa-miR-6772-5p, hsa-miR-6774-5p,
hsa-miR-6775-5p, hsa-miR-6776-5p, hsa-miR-6790-3p, hsa-miR-6794-3p, hsa-miR-6803-5p, hsa-miR-6804-5p, hsa-miR-6808-5p, hsa-miR-6817-3p, hsa-miR-6821-3p, hsa-miR-6824-3p, hsa-miR-6829-5p, hsa-miR-6831-5p, hsa-miR-6843-3p, hsa-miR-6848-3p, hsa-miR-6849-3p, hsa-miR-6858-3p, hsa-miR-6859-5p, hsa-miR-6861-3p, hsa-miR-6862-5p, hsa-miR-6867-5p, hsa-miR-6870-5p, hsa-miR-6873-3p, hsa-miR-6876-5p, hsa-miR-6879-5p, hsa-miR-6880-5p,
hsa-miR-6884-3p, hsa-miR-6888-3p, hsa-miR-6890-3p, hsa-miR-6893-5p, hsa-miR-7-1-3p, hsa-miR-7-5p, hsa-miR-7109-5p, hsa-miR-7110-3p, hsa-miR-7111-5p, hsa-miR-7151-5p, hsa-miR-7157-5p, hsa-miR-7159-5p, hsa-miR-7161-3p, hsa-miR-7161-5p, hsa-miR-744-3p, hsa-miR-759, hsa-miR-762, hsa-miR-765, hsa-miR-766-3p, hsa-miR-7703, hsa-miR-7843-5p, hsa-miR-7850-5p, hsa-miR-7855-5p, hsa-miR-7977, hsa-miR-7978,
hsa-miR-8060, hsa-miR-8062, hsa-miR-8071, hsa-miR-8077, hsa-miR-8080, hsa-miR-8085, hsa-miR-8089, hsa-miR-8485, hsa-miR-873-3p, hsa-miR-877-3p, hsa-miR-885-3p, hsa-miR-885-5p, hsa-miR-889-3p, hsa-miR-92a-3p, hsa-miR-937-3p, hsa-miR-940, hsa-miR-96-5p, hsa-miR-98-5p, hsa-miR-99a-5p, hsa-miR-99b-5p

microRNA set: protein transporter activity (GO:0140318)
